COV318 OVARY
Homo sapiens, Enrichr library Cancer Cell Line Encyclopedia

Set type: genes highly expressed in a cancer cell line relative to other lines
Resource: https://portals.broadinstitute.org/ccle/home

Genes (230):
ACRV1, ADAMTS5, ADRA2B, AFDN, AFDN-DT, AIF1L, AIFM3, AKAP6, ALDH1A2, ANO7, APLP1, APOA1, APOC3, AQP6, ASPDH, ATP2B2, BCAM, BEST2, C1QTNF7, C20orf144, CACNA1G, CARD18, CARNS1, CATSPERE, CCDC120,
CCDC146, CCDC42, CDK18, CDO1, CELA2B, CHD5, CHODL, CLDN11, CLDN15, CLDN16, CLEC4M, CLPS, COL11A1, COL26A1, COL9A2, CRB2, CRYGC, CXCL10, CYP21A2, CYP2A13, DCAF12L1, DDX25, DKK2, DLGAP3, DPPA4,
DRC11, DTX2P1-UPK3BP1-PMS2P11, EDN2, EMX2, EMX2OS, ENTREP2, ERBB4, ERVFRD-1, FABP2, FAM181A, FAM90A1, FGF18, FGF6, FILIP1, FKBP6, FLG, FLJ13224, FLJ20712, FYB2, GABARAPL3, GABRR1, GARIN5A, GIPR, GJA4, GJA8,
GJC2, GLIS3-AS1, GRIP2, GRM5, GSC2, GUCY1B2, HCN2, HHLA1, HIF3A, HRH2, HTRA4, IGFALS, IL17C, IL33, IL34, ITIH5, ITLN1, KAAG1, KCNA7, KCNJ1, KCNQ1OT1, KLHL31, LIN28A, LINC00293, LINC00475,
LINC00485, LINC01558, LMAN1L, LOC100129098, LOC100130502, LOC100130987, LOC100134713, LOC100268168, LOC100379224, LOC100499194, LOC100505555, LOC100505650, LOC100506104, LOC100506122, LOC100506174, LOC100506233, LOC100506430, LOC100506446, LOC100506561, LOC100506684, LOC100506813, LOC100507630, LOC100507653, LOC100652965, LOC100652980,
LOC143188, LOC151174, LOC253962, LOC338579, LOC388948, LOC441179, LOC643733, LOC728485, LPIN3, LRP2, LRRC7, LRRN2, LRRN4, LYG1, LYG2, LYZL4, MGAT3, MRAS, MST1, MYL10, MYRF, NANOS3, NKAPL, NMRK2, NPAS3,
NPHP3-AS1, NPHS2, NPR1, NTN3, ODAD3, ODAM, OPRPN, OR10H2, OR3A1, PARD3B, PATE2, PAX8, PCDHGA1, PCDHGB6, PDE1B, PDZD7, PHACTR4, PKHD1, PNOC, POP4, PRAMEF11, PRLH, PRR32, PTGIS, PTH2R,
PYGM, PYY2, RAB11FIP2, RAPGEF3, RASL10B, RASL12, RAX, REC8, RFPL3, RIPOR3, RNF151, SAP25, SCNN1G, SERPINB12, SFRP5, SHE, SILC1, SLC12A3, SLC14A2, SLC25A18, SLC7A7, SLCO6A1, SOX17, SRD5A2, SSC4D,
SST, STAC2, SYCE1, SYNPO, TDRD10, TEX38, THAP8, TLL1, TMEM151A, TMEM88, TMOD1, TMPRSS6, TRAJ28, TRAV40, TRDN, TTC9C, TTTY14, TUBA8, TUT1, UPK1B, USHBP1, USP29, VWF, WNT2B, WNT8B,
ZDHHC19, ZDHHC8BP, ZNF208, ZNF300P1, ZNF334
